GO term: regulation of unidimensional cell growth
Species: Arabidopsis thaliana
Database: Gene Ontology annotations
Description: Any process that modulates the frequency, rate or extent of unidimensional cell growth, the process in which a cell irreversibly increases in size in one [spatial] dimension or along one axis.
Identifier: GO:0051510
Parent terms: is a regulation of cell growth; is a regulation of cell morphogenesis; is a regulation of developmental growth
Regulates: regulates unidimensional cell growth
Child terms with annotated genes: negative regulation of unidimensional cell growth (4); positive regulation of unidimensional cell growth (6); regulation of monopolar cell growth (5); regulation of pollen tube growth (44)
Aspect: biological process
Evidence codes: IDA direct assay; IEA electronic annotation; IGI genetic interaction; IMP mutant phenotype

Genes annotated directly (27):
- DDF1 (Integrase-type DNA-binding superfamily protein): acts upstream of or within, IMP PMID:14871311
- AT2G18010 (SAUR-like auxin-responsive protein family): involved in, IMP PMID:28586421
- OFP1 (ovate family protein 1): acts upstream of or within, IMP PMID:17461792
- AT5G23430 (Transducin/WD40 repeat-like superfamily protein): involved in, IMP PMID:28978669; IEA
- AT2G42080 (Chaperone DnaJ-domain superfamily protein): acts upstream of or within, IMP PMID:23494613
- MAPKKK20 (mitogen-activated protein kinase kinase kinase 20): involved in, IMP PMID:27913741
- AT5G03500 (Mediator complex, subunit Med7): acts upstream of or within, IGI with AT5G03220 PMID:30058106; IMP PMID:30058106
- CKL6 (casein kinase I-like 6): involved in, IMP PMID:19820321
- PFS2 (Homeodomain-like superfamily protein): acts upstream of or within, IMP PMID:15659481
- AT5G08390 (Transducin/WD40 repeat-like superfamily protein): involved in, IMP PMID:28978669; IEA
- AT1G11160 (Transducin/WD40 repeat-like superfamily protein): involved in, IMP PMID:28978669; IEA
- ABCB19 (ATP binding cassette subfamily B19): involved in, IMP PMID:35512423; IEA
- PRF3 (profilin): acts upstream of or within, IMP PMID:23052593
- MKK5 (MAP kinase kinase 5): involved in, IMP PMID:27913741
- TWD1 (FKBP-type peptidyl-prolyl cis-trans isomerase family protein): involved in, IMP PMID:35512423
- MPK6 (MAP kinase 6): involved in, IMP PMID:27913741
- CRY1 (cryptochrome 1): acts upstream of or within, IMP PMID:12324610
- PME3 (pectin methylesterase 3): involved in, IMP (happens during response to zinc ion) PMID:23826687
- ABCB13 (P-glycoprotein 13): involved in, IEA
- AT5G44585 (uncharacterized protein): involved in, IDA PMID:35639812
- ABCB1 (ATP binding cassette subfamily B1): involved in, IMP PMID:35512423; IEA
- AT5G03220 (Mediator complex, subunit Med7): acts upstream of or within, IGI with AT5G03500 PMID:30058106; IMP PMID:30058106
- AT3G15380 (Plasma-membrane choline transporter family protein): involved in, IMP PMID:29283991
- DWA3 (Transducin/WD40 repeat-like superfamily protein): involved in, IMP PMID:28978669; IEA
- SAB (HYPERSENSITIVE TO PI STARVATION 4): acts upstream of or within, IMP PMID:7867930
- MAPKKK7 (mitogen-activated protein kinase kinase kinase 7): involved in, IMP PMID:23087695
- CHR11 (chromatin-remodeling protein 11): acts upstream of or within, IMP PMID:16286646

Further genes annotated to more specific terms (59):
- AGL104 (AGAMOUS-like 104)
- AGL30 (AGAMOUS-like 30)
- AGL65 (AGAMOUS-like 65)
- AGL66 (AGAMOUS-like 66)
- AGL67 (AGAMOUS-like 67)
- AGL94 (AGAMOUS-like 94)
- AT1G33610 (Leucine-rich repeat (LRR) family protein)
- AT1G60420 (DC1 domain-containing protein)
- AT1G66810 (Zinc finger C-x8-C-x5-C-x3-H type family protein)
- AT1G72290 (Kunitz family trypsin and protease inhibitor protein)
- AT1G79620 (Leucine-rich repeat protein kinase family protein)
- AT2G21480 (Malectin/receptor-like protein kinase family protein)
- AT2G25790 (Leucine-rich receptor-like protein kinase family protein)
- AT2G28625 (uncharacterized protein)
- AT2G41800 (imidazolonepropionase (Protein of unknown function, DUF642))
- AT3G18360 (VQ motif-containing protein)
- AT3G23090 (TPX2 (targeting protein for Xklp2) protein family)
- AT3G23860 (GTP-binding protein-like protein)
- AT3G49720 (uncharacterized protein)
- AT4G31250 (Leucine-rich repeat protein kinase family protein)
- AT4G39110 (Malectin/receptor-like protein kinase family protein)
- AT5G56040 (Leucine-rich receptor-like protein kinase family protein)
- CALS5 (callose synthase 5)
- CDPK2 (calcium-dependent protein kinase 2)
- CGR3 (uncharacterized protein)
- CLE45 (CLAVATA3/ESR-RELATED 45)
- CPK17 (calcium-dependent protein kinase 17)
- CPK24 (calcium-dependent protein kinase 24)
- CPK34 (calcium-dependent protein kinase 34)
- EXO70C1 (exocyst subunit exo70 family protein C1)
- EXO70C2 (exocyst subunit exo70 family protein C2)
- GSL10 (glucan synthase-like 10)
- LLG2 (LORELEI-LIKE-GPI ANCHORED PROTEIN 2)
- LLG3 (LORELEI-LIKE-GPI ANCHORED PROTEIN 3)
- LNG1 (longifolia1)
- LNG2 (longifolia2)
- LUG (transcriptional corepressor LEUNIG)
- MYB101 (myb domain protein 101)
- MYB120 (myb domain protein 120)
- MYB97 (myb domain protein 97)
- NRAMP2 (NRAMP metal ion transporter 2)
- PCAP1 (plasma-membrane associated cation-binding protein 1)
- PRK2A (Leucine-rich repeat protein kinase family protein)
- PRK3 (Leucine-rich repeat protein kinase family protein)
- PRK4 (Leucine-rich repeat protein kinase family protein)
- PRK5 (Leucine-rich repeat protein kinase family protein)
- RABA4D (RAB GTPase homolog A4D)
- RALFL19 (ralf-like 19)
- RALFL4 (ralf-like 4)
- ROPGEF1 (rho guanyl-nucleotide exchange factor 1)
- ROPGEF12 (RHO guanyl-nucleotide exchange factor 12)
- ROPGEF14 (RHO guanyl-nucleotide exchange factor 14)
- ROPGEF9 (RHO guanyl-nucleotide exchange factor 9)
- SAL1 (SAL1 phosphatase-like protein)
- sks13 (SKU5 similar 13)
- TFIIB (transcription factor IIB)
- TRM3 (LONGIFOLIA protein)
- TRM4 (LONGIFOLIA protein)
- TRM5 (zinc finger CCCH domain protein)
